GO term: resolution of meiotic recombination intermediates
Species: Macaca mulatta
Database: Gene Ontology annotations
Description: The cleavage and rejoining of intermediates, such as Holliday junctions, formed during meiotic recombination to produce two intact molecules in which genetic material has been exchanged.
Identifier: GO:0000712
Parent terms: is a meiosis I cell cycle process; part of reciprocal meiotic recombination
Aspect: biological process
Evidence codes: IBA biological aspect of ancestor; IEA electronic annotation

Genes annotated directly (3):
- FANCM (FA complementation group M): involved in, IEA
- MEIOB (meiosis specific with OB-fold): involved in, IBA; IEA
- SHOC1 (shortage in chiasmata 1): involved in, IEA; IBA

Genes annotated directly: involved in, IBA (11):
ANKLE1 CENPS CENPX EME1 EME2 ERCC4 MUS81 RMI1 SLX4 TOP2A TOP2B
